Organism: Homo sapiens
Source: Harmonizome dataset HPO Gene-Disease Associations
Set type: phenotype
Association: gene-phenotype associations by mapping disease genes to disease phenotypes
Measurement: association by data aggregation

Genes (32):
ADAMTS10 FGFR1 WDR19 FBN1 IFT122 FGFR2 COL10A1 ACAN EP300 USP9X B3GALT6 NOG COL2A1 SNIP1 MEGF8 GPC3 XYLT1 SALL1 G6PC3 KIF22 FLNB MED12 B3GAT3 EZH2 FLNA
WNT5A HOXD13 SUMF1 CREBBP ROR2 GLI3 RBM8A

Set: broad phalanges of the hand
Increased width of the phalanges of the hand. (Human Phenotype Ontology, HP_0009768)
Link: http://compbio.charite.de/hpoweb/showterm?id=HP:0009768
